Fetal Development-L2-Kidney-Lymphoid Cells
Homo sapiens, Enrichr library Azimuth 2023

Set type: marker genes of a cell type
Resource: https://azimuth.hubmapconsortium.org/

Genes (9):
C1orf21 CD3E ITK MTND1P23 MTND4P12 NKG7 NR4A3 RHOH SRGN
